Organism: Homo sapiens
Source: Harmonizome dataset Phosphosite Textmining Biological Term Annotations
Set type: biological term
Association: protein-biological term associations by occurrence of biological term in abstracts of publications describing phosphosite on protein
Measurement: association by text-mining

Genes (221):
SGK1, CCND2, SPI1, CFL1, DAPK3, CSF2RB, CFLAR, CHEK1, LCP1, ILF3, MAP3K2, IKBKB, G3BP1, LIMK1, MAPK9, ICAM3, SLC10A2, NDRG1, TSC2, CTTN, MAZ, CSF1R, FLT3, NFKB1, PPP2CA,
HNRNPD, PIM1, CHN2, MAP3K3, MAP2K2, MDM2, MAPK14, JAK2, JAK3, NOS3, IFNGR1, CHUK, JUNB, HAVCR2, H3C1, NFKBIB, BAD, TNK2, SP1, LEPR, MAPK3, MPL, CDKN1B, DUSP3, STAT6,
CREB1, TSC1, TIRAP, LCK, ATM, ACACA, POLR2A, PELI1, JUN, PRKCA, TAB2, MTOR, IL2RB, FYB1, NCOA1, STAT1, TWIST1, GRIN2B, H3-3A, SYK, PTPN11, TAB3, IL7R, CEBPB, GJA1,
IL6ST, ITGB4, PTPN7, BCL10, CTLA4, RPS6KA1, RB1, RELA, PTK2B, PRKCQ, MAPKAPK3, FLII, ALK, LIFR, LAT, NFKBIA, CSF3R, WIPF1, AR, SKAP1, TP53, ADAM17, PRKAR2B, PRKAA1, RAF1,
ZAP70, PRKCD, EZR, IL33R, GSK3B, BCL2, RPS6, MAPK8, STAT4, GCSAM, MAP3K8, DOK2, STK17B, DCP1A, MYD88, HCLS1, PRKCB, FOXO3, GSK3A, LYN, CD247, EIF4EBP1, CDC25A, STAP2, PXN,
NR2F6, MAP3K7, PPP1CA, IKBKG, SH3BP2, HRAS, CD5, STAT3, JAK1, SET, NBN, GATA1, OSMR, LPXN, IL13RA1, IRAK1, REL, STAT2, PRKAA2, CDK2, IFNAR1, IRS1, GAB1, CDH5, CD40,
IL10RA, SRF, SMAD2, SHC1, RBM4, CRKL, CSRP1, CD28, MAP2K1, HNF4A, SLC9A1, BBC3, RAD51, PAK1, BTK, ULK1, VIM, CACNA1C, AKT1, EPOR, RPS6KB1, CASP1, STAT5A, DOK1, PLCG1,
TAB1, PRKRA, ITK, NFATC1, FOS, RXRA, TLR5, IGF1R, KLF10, CSK, CSRP2, H3-3B, CASP9, ITGB2, IL1R1, TBX21, HSH2D, BCL2L11, LIMK2, SYTL1, EIF4G1, PTK2, TRAF3IP2, MAPK1, CHEK2,
IL1A, IL2RA, FOXO1, GAB2, TNFAIP1, ATF2, CEBPE, IRAK4, LCP2, IL9R, SIRPA, TAX1BP1, SRC, RUNX1, STAT5B, EIF4B, MCL1, POLR1G, CDK1, MAP2K4, ZC3H12A

Gene set: interleukin-6
